Disease: inclusion body myopathy with early-onset Paget disease of bone with or without frontotemporal dementia 3
Species: Xenopus tropicalis
Database: Alliance of Genome Resources disease annotations
Description: An inclusion body myopathy with Paget disease of bone and frontotemporal dementia that has material basis in heterozygous mutation in the HNRNPA1 gene on chromosome 12q13.13.
Identifier: DOID:0111386
Synonyms: IBMPFD3; inclusion body myopathy with early-onset Paget disease with or without frontotemporal dementia 3; MSP3; multisystem proteinopathy 3
Parent terms: is a autosomal dominant disease; is a inclusion body myopathy with Paget disease of bone and frontotemporal dementia
Evidence codes: IEA electronic annotation

Associated genes (5):
- hnrnpab (heterogeneous nuclear ribonucleoprotein A/B): implicated via orthology, IEA based on HRP1 (Sce)
- hnrnpd (heterogeneous nuclear ribonucleoprotein D): implicated via orthology, IEA based on HRP1 (Sce)
- msi1 (musashi RNA binding protein 1): implicated via orthology, IEA based on HRP1 (Sce)
- hnrnpa1 (heterogeneous nuclear ribonucleoprotein A1): implicated via orthology, IEA based on HNRNPA1 (Hsa)
- msi2 (musashi RNA binding protein 2): implicated via orthology, IEA based on HRP1 (Sce)
